microRNA set: FCRLA
Species: Homo sapiens
Database: miEAA, miRTarBase mature

microRNAs (1):
hsa-miR-335-5p
